Organism: Aspergillus nidulans FGSC A4
Source: Gene Ontology annotations
Aspect: biological process
Evidence codes: IMP mutant phenotype

Genes annotated directly (1):
- ANIA_00942 (L-arabinitol 4-dehydrogenase ladA): acts upstream of or within, IMP PMID:14624333

GO term: galactitol metabolic process
The chemical reactions and pathways involving galactitol, the hexitol derived by the reduction of the aldehyde group of either D- or L-galactose.
Identifier: GO:0019402
Synonyms: galactitol metabolism
Parent terms: is a hexitol metabolic process
